ZHX2 (zinc fingers and homeoboxes 2)
Homo sapiens, ChEA3 tissue library, prostate

Content: genes co-expressed with the factor in samples of this tissue

Co-expressed genes (300):
INSR EP300 EGR1 RREB1 TNS1 FBXO32 MTMR3 RBPMS FAM120B CUX2 CREB3L2 ZFP36 FBXL7 LRRC4 AUTS2 MYO15B TRANK1 PPP1R13B TEAD3 KIF13B CREBBP GTF2IRD2B BOC SNED1 STAT5A
MTUS1 RNF213 SLC22A23 GARRE1 PNPLA7 ETV6 ARHGAP26 SH3D19 SH3BP4 ADGRA2 DUSP1 FOS CRY2 MYO1F PARM1 JUNB STAT6 SYTL4 RBM33 PDGFRB MAML2 SIPA1L3 TRPM4 ATXN1 SETBP1
AKNA CRISPLD2 COL14A1 AFF1 PDZRN3 GTPBP1 AFDN ARID5B PER2 SHC2 KMT2E COL27A1 AXIN2 PTPRN2 TNS2 BCAS1 CUX1 MAU2 KMT2A TRIM56 LARGE1 RASEF GPRASP1 KIAA1217 PLAGL1
DTX2P1 CSRNP1 TSHZ2 ADCY5 GABBR1 TP53INP2 ZNF532 GALNT17 SYNE1 CYP3A5 EVA1C CD93 KIAA1671 TTLL3 SYNJ2 NR4A1 SYT7 SATB1 HIVEP1 TAGLN SAMD4B SYNPO2 ELN SORBS2 MLLT6
CGNL1 SLC27A1 SRRM2 SPDYE16 TSHZ3 SRF RBM47 CSRP1 ATXN7 HIC1 IL1R1 DNAH1 LENG8 COL15A1 SPIDR RAB11FIP1P1 CLMN KMT2D ZNF827 SLC44A4 ZBTB4 KDM5D SNRNP70 MRNIP KANK1
SEMA4D JUN FGFR1 STAT3 CNN1 HDAC4 ACTG2 ZNF423 ADAMTS9 TNRC6C BCL2 PARD3B SIK3 ROR2 CBX7 CACNA1C FOSL2 ZZEF1 FBLN1 MYLK FNBP1 PARVA ADAM33 TACC2 CICP14
C2CD3 ARHGAP8 TEP1 CLIP3 RASD2 PALLD PHF21B TIMP3 NOL4L SHANK2 TMEM63A PLIN4 LTBP4 ANO7 FOSB CFLAR ACSS1 TNRC6B SVIL AKAP13 NHSL2 KCND3 TACC1 MECP2 CREBRF
SHROOM4 MEIS3 FYCO1 ARID1B MAML3 HECTD4 GADD45B BRD4 TRAPPC12 KANSL1 ATXN2 ITPKB TMPRSS2 ZNF516 PPP1R12B KANSL3 EZH1 SEC16A LDLRAD4 GREB1 LPP SYMPK PROB1 SOCS3 SIDT2
UTRN LRP1 NLRC5 HGSNAT CD74 SDK2 DENND2B CHD2 NECTIN2 MACF1 DDX17 CREB3L1 PLEKHG2 TRIB1 MEIS1 MAPK10 KLF2 HIPK2 THSD4 CYTH1 KLF9 APOL6 UTY PCDH10 MZF1
CRYBG1 IQSEC1 PTGIS TPM1 BACE2 LIMS2 C1S CHD7 WNK4 FOXO1 KLK4 POLR2J3 CACNA1H BICRA KMT2C CX3CL1 SPDYE2 GSN ZSCAN18 STAT5B RP11-216M21.1 FOXP4 SMG1P4 RP11-188C12.2 TRAF1
TOB2 MYOCD SNX33 JUND PCDHGB7 SPRY1 GSAP SUSD6 PTPN18 PER1 ACACB ANGPTL2 NFATC1 EVC LRCH3 PIP5K1C PHLDB3 KMT2B PLEKHM1P1 SLC8A1 VIPR1 NPAS2 PHYKPL ARHGAP17 RHOB
BRPF3 CIITA PHF1 EBF4 NFIC CTDSP2 PIGL ZNF292 CLIC6 CRTC3 VPS53 ANKRD36C KLK2 LCAT SLC23A2 COL4A3 COL4A4 FLCN ZNF875 BCAM CHRNA2 TRIM38 FILIP1L IRAG1 KDM4B
